glutamate-cysteine ligase regulator activity
Xenopus tropicalis, Gene Ontology annotations

Binds to and modulates the activity of glutamate-cysteine ligase.

Identifier: GO:1990609
Parent terms: is a ligase regulator activity
Aspect: molecular function
Evidence codes: IBA biological aspect of ancestor

Genes annotated directly (1):
- gclm (glutamate-cysteine ligase, modifier subunit): enables, IBA
